Anemia, Hemolytic, Autoimmune
Homo sapiens, Harmonizome dataset CTD Gene-Disease Associations

Link: http://ctdbase.org/detail.go?type=disease&acc=MESH:D000744
Set type: disease
Association: gene-disease associations by manual literature curation
Measurement: association by literature curation

Genes (270):
SLC14A1, TNF, CYP3A4, IL1B, IL6, CASP3, SLC22A7, SLC22A8, SLC22A6, CXCL8, DDIT3, CDKN1A, CAT, CYP2C9, ALB, ABCC4, ABCB1, UNG, RELA, SLC22A1, CYP1A1, IFNG, SLC22A2, GSTP1, CYP2E1,
IL4, PRL, GCLM, ABCC2, ASNS, CASP8, NQO1, TGFB1, ABCC3, IL1A, CYP1A2, TP53, BCL2, ALDH1A1, SLC2A3, TAGLN, MMP3, HSPA1A, NR3C1, PCNA, NFKB1, HIF1A, SLC2A1, FAS, HMOX1,
CYP2C19, DEPP1, CLU, BAX, NUPR1, ABCG2, HPGD, GADD45A, NES, SLC22A9, PTGS2, UGT1A1, EPO, MYC, BCL2L1, ADM, TAT, CCL2, ABCC1, IL10, FABP1, VEGFA, NR1I2, MPO, INHBE,
SAT1, ICAM1, CCND1, RAMP2, SOD2, AGT, PHYH, PDLIM7, MMP2, DUSP1, EPAS1, CDKN1B, WIPI1, UGT1A6, MAPK8, CYP1B1, NR1I3, FOS, NOS2, CDK2, PHLDA2, GCLC, DHFR, ADIPOR2, ATF3,
LRBA, SLC3A2, IGFBP5, EGR1, S100A9, MGAT2, JUN, MAPK3, PHIP, GLB1L, PARP1, GPX2, CDKN2A, HSPA8, MAPK1, PLAT, ATP5F1D, NFE2L1, TIMP1, RRM2, FNBP1, CCND3, GPX3, CYP2B6, ODC1,
ACSL6, MSH2, CASP9, HSD17B4, CAD, GINS1, SYNM, ERBB2, PALLD, IGFBP1, UGT1A3, CDC25B, HLA-G, CCNE1, PTGS1, LYPLAL1, KLF4, EGF, UCP2, CCNA2, APP, GRB10, BTG3, UGT1A8, TXNRD1,
SOD1, EBI3, UGT2B17, CASP1, SNAP29, BUB3, MAGED1, EIF1AX, PPP1R15B, AGPAT4, GEM, FKBP5, PGD, CTSL, PRKAG2, EIF4E2, BMP4, HSPD1, SLC2A2, IGF1, GPX1, MARS1, MSH3, GSTT1, ATF5,
LZTFL1, ITGB4, CALR, CCN2, PLA2G4A, KNL1, CANX, AKAP12, GAPDH, H2AX, IL5, IL18, GDF15, CYP2C8, MTHFD2, G6PD, THBS1, CASP7, NME7, DPP3, PIR, VIM, SELL, SLC22A11, ARHGEF2,
GSR, CCNG1, MCL1, TXN, CYP3A5, DNMT1, KCNH2, TRMT44, GEMIN8, KRT8, AP1S1, SLC47A1, FNDC3B, MYO6, RAD50, FADS1, HERPUD1, AFP, HSPA5, CCNB1, IL1RN, H1-10, TAFA5, TUBA1A, BRCA1,
HSPA1B, VCAM1, PLCG1, MEST, CYLD, SPTLC2, HSPA2, PLG, GSTA1, RB1, DKK1, POR, DTX3, KCNK1, MMP13, CYFIP2, SESN2, GSTM1, XBP1, VGF, DPYSL4, AKR1C2, PRELID3B, MTHFSD, SS18L2,
TRIB3, TRAP1, NR3C2, GSTM3, MGMT, CCL3, DNAJA1, ADCK2, C3, MXI1, STAT3, VLDLR, STK39, CMBL, CYP2D6, EPHX1, SLC22A5, CDKN3, GPR137C, B3GALNT2
